Organism: Drosophila melanogaster
Source: Gene Ontology annotations
Aspect: biological process
Evidence codes: IBA biological aspect of ancestor; IEP expression pattern; IMP mutant phenotype; ISS sequence or structural similarity

Genes annotated directly (20):
- Def (Defensin): involved in, IEP PMID:16510152; IBA
- DptB (Diptericin B): involved in, IEP PMID:16510152
- edin (elevated during infection): involved in, IEP PMID:16510152
- Tep1 (Thioester-containing protein 1): involved in, ISS
- Tep2 (Thioester-containing protein 2): involved in, IMP PMID:41564131
- Tep3 (Thioester-containing protein 3): involved in, ISS
- CecC (Cecropin C): involved in, IEP PMID:16510152
- AttA (Attacin-A): involved in, IEP PMID:16510152
- BaraA2 (Baramicin A2): involved in, IEP PMID:16510152
- CecA2 (Cecropin A2): involved in, IEP PMID:16510152
- AttC (Attacin-C): involved in, IEP PMID:16510152
- Dso1 (Daisho1): involved in, IEP PMID:16510152
- CG45045 (uncharacterized protein): involved in, IEP PMID:41514329; IMP PMID:41564131
- imd (immune deficiency): involved in, IMP PMID:8861100
- Nplp2 (Neuropeptide-like precursor 2): involved in, IEP PMID:16510152
- CecB (Cecropin B): involved in, IEP PMID:16510152
- AttB (Attacin-B): involved in, IEP PMID:16510152
- Tep4 (Thioester-containing protein 4): involved in, IMP PMID:41564131
- CecA1 (Cecropin A1): involved in, IEP PMID:16510152
- IBIN (Induced by Infection): involved in, IEP PMID:41514329; IMP PMID:41564131

Further genes annotated to more specific terms (42):
18w, Anp, BaraA1, Bbd, BomBc1, BomS1, BomS2, BomS3, bsk, cact, CG15293, CG42259, CG43055, DptA, Dro, Drs, Dso2, Eig71Ee, fon, GATAe, Glt, GNBP3, hep, Hml, IKKbeta,
IM18, lectin-24A, Lectin-galC1, mbo, Mef2, Mtk, Myd88, nur, PGRP-LC, PGRP-LF, pkaap, PPO1, PPO2, Rab11, Tg, Thor, upd3

GO term: humoral immune response
An immune response mediated through a body fluid.
Identifier: GO:0006959
Parent terms: is a immune response
Child terms with annotated genes: antimicrobial humoral response (45); hemolymph coagulation (8)
